Gene set: Rectal Carcinoma
Species: Homo sapiens
Database: Enrichr library DisGeNET
Set type: genes associated with a disease
Resource: https://www.disgenet.org

Genes (275):
ABCB1, ABCC4, ADRM1, AFAP1L1, AHSG, AKT1, ALCAM, ALDH1A1, ALDH2, ALOX12, ALOX15, ALOX5, ALOX5AP, ANXA1, APC, APOE, AR, AREG, ARHGAP24, ARID3A, ARSA, ASNS, BAK1, BCL10, BCL2,
BCL2L1, BLM, BMP1, BMP2, BMP4, BMPR1A, BMPR1B, BMPR2, BOP1, BRAF, CA1, CASD1, CASR, CCHCR1, CCL20, CCND1, CCRL2, CD44, CDK8, CDKN1A, CDKN1B, CDKN1C, CDKN2A, CDX2, CEACAM3,
CEACAM5, CEACAM7, CHI3L1, CLPTM1L, COMT, CRIPTO, CRP, CTNNB1, CXCL12, CXCL8, CXCR1, CXCR2, CXCR4, CYP17A1, CYP19A1, CYP1A1, CYP1A2, CYP2A6, CYP2E1, DCC, DCLK1, DCTN6, DNAJC12, DNM2, DPYD,
DUOX1, DUOXA2, EEF1A2, EGF, EGFR, EIF2AK1, EIF4E, EPCAM, EPHA1, EPX, ERBB2, ERBB3, ERCC1, ERCC2, EXT1, FAP, FGFR2, FLT1, FOXP3, GDF10, GGH, GMNN, GPX2, GPX3, GSTM1,
GSTP1, H2AX, HGF, HIF1A, HMGCS2, HPGDS, HSD17B2, HSPA5, HTC2, IFI27, IFNGR1, IFNGR2, IGF1, IGFBP3, IKZF3, IL13, IL15, IL23R, IL6, INTU, IQGAP2, IRF2, IRF3, IRF6, IRF8,
IRS1, IRS2, KDR, KIT, KLF4, KLHL34, KLK4, KRAS, KRT20, LCN2, LGR5, LINC01194, LINC01847, MAGEB6, MAPK3, MCC, MET, MGMT, MIB1, MIR137, MIR145, MIR146A, MIR20A, MIR21, MIR27A,
MIR335, MIR374A, MIR519B, MIR622, MIRLET7G, MKI67, MLH1, MMP11, MMP2, MMP7, MMP9, MPO, MRC1, MSH2, MSH6, MSRB1, MTDH, MTHFR, MUC2, MUTYH, MYC, NAT2, NFKB1, NOS2, NR1I3,
NRAS, NRP1, PCK2, PDGFRB, PDK1, PIK3CA, PIK3CB, PIK3CD, PIK3CG, PLG, PLK1, PMEPA1, PMS2, PPARD, PPARG, PPP1R13L, PPP1R16B, PPP1R2C, PRDX1, PROM1, PSG2, PSMB8, PSMD9, PTEN, PTGER2,
PTGS1, PTGS2, RAD51, RAN, RAPH1, RBP1, RCC2, REG4, RIMS2, RPS6KA1, RPS6KA2, RRM1, RUNX3, SAGE1, SATB1, SETD2, SFRP4, SGSM3, SHMT1, SLC12A9, SMAD2, SMAD3, SMAD4, SMAD7, SMO,
SMOX, SOD2, SOX2, STAR, STAT3, STMN3, TAFAZZIN, TBC1D9, TCF4, TCF7L2, TDG, TERT, TEX30, TFF3, TGFB1, TGIF2, TICAM2, TIMP2, TKT, TKTL1, TLR2, TLR3, TLR4, TMBIM6, TMED7,
TMED7-TICAM2, TNF, TNNI3, TP53, TP53BP1, TP73, TXNDC5, TYMP, TYMS, UCHL5, UGT1A1, UGT2B15, UMPS, VDR, VEGFA, VIM, VKORC1, WNT3, XRCC1, XRCC2, XRCC3, YAP1, YBX1, YY1AP1, ZNRD2
